NCI-H1688
Homo sapiens, Harmonizome dataset Sanger Dependency Map Cancer Cell Line Proteomics

cell line derived from Small Cell Lung Carcinoma Metastasis (Cell Model Passports, SIDM00792)

Link: https://cellmodelpassports.sanger.ac.uk/passports/SIDM00792
Set type: cell line
Association: gene-cell line associations by differential expression of genes across cell lines
Measurement: protein expression by mass spectrometry

Higher abundance (98):
ZNF687, PPOX, SNX33, NOS3, PTBP2, ENPP4, IDH3B, AUH, RBM15, PCK2, VPS72, IMPA2, HNRNPDL, OR52N2, HSD17B8, PRDX3, GCG, ACADM, DIABLO, ALDH1B1, ACADS, IDH2, SPRYD4, CEACAM6, HNRNPR,
UBTF, ETFDH, AMACR, NIT1, MRPS31, HNRNPH3, CHDH, C1orf50, EFNA1, RBM12B, SCARB2, SFPQ, MATR3, RING1, CBX8, CISD1, HMGCL, NHLRC3, ALDH1A2, FASTKD5, GLYCTK, GLYR1, PHC2, TDRKH, DLST,
VEZF1, ADAR, LEMD3, POGZ, SAFB2, CPT2, SRXN1, GAR1, RABGAP1, MTFR1L, PGAM5, HP1BP3, POSTN, HNRNPA2B1, FABP5P11, HSPE1, PDSS2, BCAT2, SHMT2, FECH, HSPD1, BPHL, UGDH, VWA8, AFG3L2,
RBMX, RBMXL1, PDHX, SYNE1, LOC105374084, POLA1, HNRNPA0, HIBCH, DDX55, GDAP1, DBT, TFAM, NNT, ZMYND8, DHRS2, CBR4, TARS2, EXD2, DNAH11, SDR39U1, ACADSB, MESTP4, NYX

Lower abundance (99):
- ADSL (adenylosuccinate lyase)
- ALDH18A1 (aldehyde dehydrogenase 18 family member A1)
- ANKHD1 (ankyrin repeat and KH domain containing 1)
- ANO10 (anoctamin 10)
- ARF6 (ARF GTPase 6)
- ATG3 (autophagy related 3)
- ATP6V0A2 (ATPase H+ transporting V0 subunit a2)
- ATXN2 (ataxin 2)
- BSG (basigin (Ok blood group))
- BZW1 (basic leucine zipper and W2 domains 1)
- C19orf53 (chromosome 19 open reading frame 53)
- CAPZA1 (capping actin protein of muscle Z-line subunit alpha 1)
- CAPZB (capping actin protein of muscle Z-line subunit beta)
- CFAP70 (cilia and flagella associated protein 70)
- CKAP5 (cytoskeleton associated protein 5)
- COG5 (component of oligomeric golgi complex 5)
- COMMD3 (COMM domain containing 3)
- COPS7A (COP9 signalosome subunit 7A)
- CPNE1 (copine 1)
- CRYBG1 (crystallin beta-gamma domain containing 1)
- CTPS1 (CTP synthase 1)
- CUL4A (cullin 4A)
- CUX1 (cut like homeobox 1)
- CWF19L1 (CWF19 like cell cycle control factor 1)
- CWF19L2 (CWF19 like cell cycle control factor 2)
- DCTN1 (dynactin subunit 1)
- DNAJC17 (DnaJ heat shock protein family (Hsp40) member C17)
- EEF1A2 (eukaryotic translation elongation factor 1 alpha 2)
- EEF1D (eukaryotic translation elongation factor 1 delta)
- EIF2B3 (eukaryotic translation initiation factor 2B subunit gamma)
- EIF2S3 (eukaryotic translation initiation factor 2 subunit gamma)
- EIF3H (eukaryotic translation initiation factor 3 subunit H)
- EIF4G3 (eukaryotic translation initiation factor 4 gamma 3)
- EPS15L1 (epidermal growth factor receptor pathway substrate 15 like 1)
- EVC2 (EvC ciliary complex subunit 2)
- EXOSC8 (exosome component 8)
- FLNA (filamin A)
- GRWD1 (glutamate rich WD repeat containing 1)
- GTPBP1 (GTP binding protein 1)
- IPO4 (importin 4)
- IPO5 (importin 5)
- KHSRP (KH-type splicing regulatory protein)
- LARP1 (La ribonucleoprotein 1, translational regulator)
- LRRFIP2 (LRR binding FLII interacting protein 2)
- MOB4 (MOB family member 4, phocein)
- MTNAP1 (mitochondrial nucleoid associated protein 1)
- NAA10 (N-alpha-acetyltransferase 10, NatA catalytic subunit)
- NCAPD2 (non-SMC condensin I complex subunit D2)
- NSDHL (NAD(P) dependent 3-beta-hydroxysteroid dehydrogenase NSDHL)
- P3H1 (prolyl 3-hydroxylase 1)
- PEF1 (penta-EF-hand domain containing 1)
- PEX5 (peroxisomal biogenesis factor 5)
- PFAS (phosphoribosylformylglycinamidine synthase)
- PNKP (polynucleotide kinase 3'-phosphatase)
- POFUT1 (protein O-fucosyltransferase 1)
- POLR2K (RNA polymerase II, I and III subunit K)
- PPP2R2A (protein phosphatase 2 regulatory subunit Balpha)
- PPP2R5E (protein phosphatase 2 regulatory subunit B'epsilon)
- PRDM15 (PR/SET domain 15)
- PRRC1 (proline rich coiled-coil 1)
- RAB21 (RAB21, member RAS oncogene family)
- RAB8A (RAB8A, member RAS oncogene family)
- REPS1 (RALBP1 associated Eps domain containing 1)
- RPAP3 (RNA polymerase II associated protein 3)
- RPGRIP1L (RPGRIP1 like)
- RPL10 (ribosomal protein L10)
- RPL10A (ribosomal protein L10a)
- RPL12 (ribosomal protein L12)
- RPL19 (ribosomal protein L19)
- RPL23A (ribosomal protein L23a)
- RPL27A (ribosomal protein L27a)
- RPL31 (ribosomal protein L31)
- RPL6 (ribosomal protein L6)
- RPL7 (ribosomal protein L7)
- RPL9 (ribosomal protein L9)
- RPP38 (ribonuclease P/MRP subunit p38)
- RPS13 (ribosomal protein S13)
- RPS26 (ribosomal protein S26)
- RPS3 (ribosomal protein S3)
- RPS7 (ribosomal protein S7)
- SEPHS1P7 (selenophosphate synthetase 1 pseudogene 7)
- SETMAR (SET and mariner transposase domain methyltransferase)
- SLC29A1 (solute carrier family 29 member 1 (Augustine blood group))
- SLC29A2 (solute carrier family 29 member 2)
- SMC4 (structural maintenance of chromosomes 4)
- SMG9 (SMG9 nonsense mediated mRNA decay factor)
- STAMBP (STAM binding protein)
- TBC1D13 (TBC1 domain family member 13)
- TMEM109 (transmembrane protein 109)
- TP53RK (TP53 regulating kinase)
- TRAPPC6B (trafficking protein particle complex subunit 6B)
- TRIM56 (tripartite motif containing 56)
- TRMT1 (tRNA methyltransferase 1)
- VPS11 (VPS11 core subunit of CORVET and HOPS complexes)
- VPS36 (vacuolar protein sorting 36 homolog)
- YBX1 (Y-box binding protein 1)
- YKT6 (YKT6 vesicular SNARE protein)
- YTHDF2 (YTH N6-methyladenosine RNA binding protein F2)
- YWHAH (tyrosine 3-monooxygenase/tryptophan 5-monooxygenase activation protein eta)
